Organism: Homo sapiens
Source: miEAA, GO Annotations indirect mature

microRNAs (623):
hsa-let-7a-2-3p, hsa-let-7a-5p, hsa-let-7b-5p, hsa-let-7c-5p, hsa-let-7d-5p, hsa-let-7e-5p, hsa-let-7f-2-3p, hsa-let-7f-5p, hsa-let-7g-3p, hsa-let-7g-5p, hsa-let-7i-5p, hsa-miR-1-3p, hsa-miR-100-5p, hsa-miR-103a-3p, hsa-miR-105-5p, hsa-miR-106a-5p, hsa-miR-106b-5p, hsa-miR-107, hsa-miR-10a-3p, hsa-miR-10b-3p, hsa-miR-10b-5p, hsa-miR-1185-1-3p, hsa-miR-1185-2-3p, hsa-miR-1202, hsa-miR-122-5p,
hsa-miR-1225-5p, hsa-miR-1226-3p, hsa-miR-1233-5p, hsa-miR-1249-5p, hsa-miR-1253, hsa-miR-125a-5p, hsa-miR-125b-1-3p, hsa-miR-125b-2-3p, hsa-miR-125b-5p, hsa-miR-126-3p, hsa-miR-1262, hsa-miR-1266-5p, hsa-miR-1271-5p, hsa-miR-1273h-5p, hsa-miR-1275, hsa-miR-1277-5p, hsa-miR-128-3p, hsa-miR-1285-3p, hsa-miR-129-5p, hsa-miR-1294, hsa-miR-1303, hsa-miR-1305, hsa-miR-130b-3p, hsa-miR-130b-5p, hsa-miR-1321,
hsa-miR-1324, hsa-miR-133a-3p, hsa-miR-133b, hsa-miR-1343-3p, hsa-miR-137-3p, hsa-miR-138-5p, hsa-miR-139-5p, hsa-miR-140-5p, hsa-miR-141-3p, hsa-miR-143-3p, hsa-miR-144-3p, hsa-miR-145-5p, hsa-miR-1468-3p, hsa-miR-148a-3p, hsa-miR-149-3p, hsa-miR-149-5p, hsa-miR-150-3p, hsa-miR-152-3p, hsa-miR-155-5p, hsa-miR-15a-5p, hsa-miR-15b-3p, hsa-miR-15b-5p, hsa-miR-16-5p, hsa-miR-17-5p, hsa-miR-181a-5p,
hsa-miR-181b-5p, hsa-miR-181c-5p, hsa-miR-181d-5p, hsa-miR-182-5p, hsa-miR-1827, hsa-miR-183-5p, hsa-miR-184, hsa-miR-185-3p, hsa-miR-185-5p, hsa-miR-188-5p, hsa-miR-18a-5p, hsa-miR-18b-5p, hsa-miR-1908-5p, hsa-miR-190a-3p, hsa-miR-190a-5p, hsa-miR-190b-5p, hsa-miR-1910-3p, hsa-miR-1914-5p, hsa-miR-1915-3p, hsa-miR-192-3p, hsa-miR-192-5p, hsa-miR-193b-3p, hsa-miR-194-5p, hsa-miR-195-5p, hsa-miR-196a-5p,
hsa-miR-196b-5p, hsa-miR-199a-3p, hsa-miR-19a-3p, hsa-miR-19b-3p, hsa-miR-200b-3p, hsa-miR-200c-3p, hsa-miR-202-3p, hsa-miR-203a-3p, hsa-miR-204-5p, hsa-miR-206, hsa-miR-20a-3p, hsa-miR-20a-5p, hsa-miR-20b-5p, hsa-miR-21-5p, hsa-miR-210-5p, hsa-miR-211-3p, hsa-miR-214-5p, hsa-miR-215-5p, hsa-miR-217-5p, hsa-miR-218-1-3p, hsa-miR-218-5p, hsa-miR-22-3p, hsa-miR-221-3p, hsa-miR-223-3p, hsa-miR-223-5p,
hsa-miR-224-3p, hsa-miR-224-5p, hsa-miR-2355-5p, hsa-miR-23a-3p, hsa-miR-23b-3p, hsa-miR-24-3p, hsa-miR-2467-3p, hsa-miR-2682-5p, hsa-miR-26a-5p, hsa-miR-26b-5p, hsa-miR-27a-3p, hsa-miR-27a-5p, hsa-miR-28-5p, hsa-miR-296-3p, hsa-miR-296-5p, hsa-miR-297, hsa-miR-299-3p, hsa-miR-29a-3p, hsa-miR-29b-3p, hsa-miR-302a-3p, hsa-miR-302a-5p, hsa-miR-302b-3p, hsa-miR-302c-3p, hsa-miR-302d-3p, hsa-miR-302e,
hsa-miR-3064-3p, hsa-miR-3065-5p, hsa-miR-30a-5p, hsa-miR-30b-3p, hsa-miR-30b-5p, hsa-miR-30c-1-3p, hsa-miR-30c-2-3p, hsa-miR-30c-5p, hsa-miR-30d-5p, hsa-miR-30e-5p, hsa-miR-31-5p, hsa-miR-3120-3p, hsa-miR-3122, hsa-miR-3123, hsa-miR-3124-3p, hsa-miR-3125, hsa-miR-3127-3p, hsa-miR-3148, hsa-miR-3151-5p, hsa-miR-3154, hsa-miR-3163, hsa-miR-3175, hsa-miR-3179, hsa-miR-3180-5p, hsa-miR-3187-5p,
hsa-miR-3191-3p, hsa-miR-3191-5p, hsa-miR-3197, hsa-miR-3200-5p, hsa-miR-320a-3p, hsa-miR-323a-5p, hsa-miR-324-5p, hsa-miR-326, hsa-miR-328-5p, hsa-miR-329-3p, hsa-miR-330-5p, hsa-miR-331-3p, hsa-miR-335-5p, hsa-miR-33a-3p, hsa-miR-33a-5p, hsa-miR-33b-3p, hsa-miR-33b-5p, hsa-miR-340-5p, hsa-miR-342-3p, hsa-miR-34a-3p, hsa-miR-34a-5p, hsa-miR-34b-5p, hsa-miR-34c-5p, hsa-miR-3609, hsa-miR-3612,
hsa-miR-3613-3p, hsa-miR-3617-3p, hsa-miR-362-3p, hsa-miR-363-5p, hsa-miR-3646, hsa-miR-3658, hsa-miR-365a-3p, hsa-miR-365b-3p, hsa-miR-3662, hsa-miR-3667-5p, hsa-miR-3686, hsa-miR-3688-5p, hsa-miR-3689a-3p, hsa-miR-3689b-3p, hsa-miR-3689c, hsa-miR-3689d, hsa-miR-3692-5p, hsa-miR-372-3p, hsa-miR-373-3p, hsa-miR-374b-5p, hsa-miR-375-3p, hsa-miR-376a-3p, hsa-miR-376c-3p, hsa-miR-377-3p, hsa-miR-377-5p,
hsa-miR-378a-3p, hsa-miR-378b, hsa-miR-378c, hsa-miR-378d, hsa-miR-378e, hsa-miR-378f, hsa-miR-378h, hsa-miR-378i, hsa-miR-382-3p, hsa-miR-383-5p, hsa-miR-384, hsa-miR-3913-5p, hsa-miR-3916, hsa-miR-3919, hsa-miR-3924, hsa-miR-3927-3p, hsa-miR-3929, hsa-miR-3934-3p, hsa-miR-3935, hsa-miR-3941, hsa-miR-3972, hsa-miR-409-3p, hsa-miR-412-3p, hsa-miR-421, hsa-miR-422a,
hsa-miR-423-5p, hsa-miR-424-5p, hsa-miR-4252, hsa-miR-4260, hsa-miR-4262, hsa-miR-4273, hsa-miR-4283, hsa-miR-4284, hsa-miR-429, hsa-miR-4299, hsa-miR-4310, hsa-miR-4311, hsa-miR-4317, hsa-miR-4325, hsa-miR-4330, hsa-miR-4423-3p, hsa-miR-4424, hsa-miR-4433a-5p, hsa-miR-4433b-5p, hsa-miR-4434, hsa-miR-4436b-3p, hsa-miR-4437, hsa-miR-4456, hsa-miR-4457, hsa-miR-4458,
hsa-miR-4478, hsa-miR-448, hsa-miR-4480, hsa-miR-4489, hsa-miR-449a, hsa-miR-449b-5p, hsa-miR-449c-5p, hsa-miR-4500, hsa-miR-4508, hsa-miR-450a-1-3p, hsa-miR-450a-2-3p, hsa-miR-4510, hsa-miR-4511, hsa-miR-4516, hsa-miR-4518, hsa-miR-451a, hsa-miR-452-5p, hsa-miR-4524a-3p, hsa-miR-4524a-5p, hsa-miR-4524b-3p, hsa-miR-4524b-5p, hsa-miR-4525, hsa-miR-4535, hsa-miR-4539, hsa-miR-454-5p,
hsa-miR-455-3p, hsa-miR-455-5p, hsa-miR-4632-5p, hsa-miR-4638-3p, hsa-miR-4639-3p, hsa-miR-4641, hsa-miR-4643, hsa-miR-4649-3p, hsa-miR-4650-5p, hsa-miR-4651, hsa-miR-4652-5p, hsa-miR-4655-5p, hsa-miR-466, hsa-miR-4662a-3p, hsa-miR-4665-5p, hsa-miR-4667-5p, hsa-miR-4668-3p, hsa-miR-4668-5p, hsa-miR-4670-3p, hsa-miR-4676-3p, hsa-miR-4685-5p, hsa-miR-4689, hsa-miR-4699-3p, hsa-miR-4700-3p, hsa-miR-4700-5p,
hsa-miR-4701-3p, hsa-miR-4701-5p, hsa-miR-4708-3p, hsa-miR-4710, hsa-miR-4711-3p, hsa-miR-4715-3p, hsa-miR-4721, hsa-miR-4722-5p, hsa-miR-4723-5p, hsa-miR-4727-5p, hsa-miR-4728-5p, hsa-miR-4731-5p, hsa-miR-4735-3p, hsa-miR-4739, hsa-miR-4742-3p, hsa-miR-4749-3p, hsa-miR-4753-3p, hsa-miR-4755-3p, hsa-miR-4756-5p, hsa-miR-4757-3p, hsa-miR-4777-3p, hsa-miR-4779, hsa-miR-4789-3p, hsa-miR-4789-5p, hsa-miR-4793-5p,
hsa-miR-4796-3p, hsa-miR-4800-5p, hsa-miR-4802-5p, hsa-miR-483-3p, hsa-miR-484, hsa-miR-485-5p, hsa-miR-486-5p, hsa-miR-487a-3p, hsa-miR-488-5p, hsa-miR-490-5p, hsa-miR-492, hsa-miR-494-3p, hsa-miR-495-3p, hsa-miR-496, hsa-miR-497-5p, hsa-miR-5001-3p, hsa-miR-5003-5p, hsa-miR-5006-5p, hsa-miR-5007-5p, hsa-miR-501-3p, hsa-miR-5010-5p, hsa-miR-5011-5p, hsa-miR-502-3p, hsa-miR-502-5p, hsa-miR-503-5p,
hsa-miR-505-3p, hsa-miR-5088-5p, hsa-miR-5090, hsa-miR-511-3p, hsa-miR-511-5p, hsa-miR-512-3p, hsa-miR-513b-5p, hsa-miR-515-3p, hsa-miR-515-5p, hsa-miR-5189-3p, hsa-miR-5189-5p, hsa-miR-518c-5p, hsa-miR-519d-3p, hsa-miR-519d-5p, hsa-miR-519e-3p, hsa-miR-519e-5p, hsa-miR-520a-3p, hsa-miR-520a-5p, hsa-miR-520b-3p, hsa-miR-520c-3p, hsa-miR-520d-3p, hsa-miR-520e-3p, hsa-miR-522-3p, hsa-miR-525-5p, hsa-miR-526b-3p,
hsa-miR-539-5p, hsa-miR-541-3p, hsa-miR-542-3p, hsa-miR-544a, hsa-miR-548ac, hsa-miR-548ah-5p, hsa-miR-548aj-5p, hsa-miR-548as-3p, hsa-miR-548at-5p, hsa-miR-548av-3p, hsa-miR-548aw, hsa-miR-548az-5p, hsa-miR-548bb-3p, hsa-miR-548c-3p, hsa-miR-548d-3p, hsa-miR-548f-5p, hsa-miR-548g-5p, hsa-miR-548h-3p, hsa-miR-548n, hsa-miR-548q, hsa-miR-548t-5p, hsa-miR-548u, hsa-miR-548x-5p, hsa-miR-548z, hsa-miR-551b-5p,
hsa-miR-5572, hsa-miR-5580-3p, hsa-miR-5580-5p, hsa-miR-5586-3p, hsa-miR-5587-3p, hsa-miR-5589-5p, hsa-miR-567, hsa-miR-5681a, hsa-miR-5695, hsa-miR-5698, hsa-miR-570-3p, hsa-miR-5701, hsa-miR-5703, hsa-miR-574-5p, hsa-miR-576-5p, hsa-miR-577, hsa-miR-583, hsa-miR-588, hsa-miR-592, hsa-miR-597-5p, hsa-miR-603, hsa-miR-604, hsa-miR-6077, hsa-miR-608, hsa-miR-6081,
hsa-miR-6084, hsa-miR-6085, hsa-miR-6086, hsa-miR-612, hsa-miR-6124, hsa-miR-6127, hsa-miR-6129, hsa-miR-6130, hsa-miR-6133, hsa-miR-6134, hsa-miR-615-3p, hsa-miR-622, hsa-miR-625-3p, hsa-miR-625-5p, hsa-miR-627-3p, hsa-miR-628-5p, hsa-miR-629-3p, hsa-miR-630, hsa-miR-635, hsa-miR-637, hsa-miR-646, hsa-miR-647, hsa-miR-6499-3p, hsa-miR-650, hsa-miR-6503-3p,
hsa-miR-6511a-5p, hsa-miR-6513-5p, hsa-miR-6514-3p, hsa-miR-6515-5p, hsa-miR-6516-5p, hsa-miR-654-3p, hsa-miR-654-5p, hsa-miR-659-5p, hsa-miR-660-3p, hsa-miR-663a, hsa-miR-665, hsa-miR-6715a-3p, hsa-miR-6715b-3p, hsa-miR-6721-5p, hsa-miR-6727-5p, hsa-miR-6731-5p, hsa-miR-6734-3p, hsa-miR-6735-5p, hsa-miR-6736-5p, hsa-miR-6738-3p, hsa-miR-6739-3p, hsa-miR-6740-5p, hsa-miR-6742-3p, hsa-miR-6745, hsa-miR-6748-5p,
hsa-miR-675-3p, hsa-miR-6751-5p, hsa-miR-6752-5p, hsa-miR-6756-3p, hsa-miR-6756-5p, hsa-miR-6758-5p, hsa-miR-6760-5p, hsa-miR-6762-3p, hsa-miR-6764-3p, hsa-miR-6764-5p, hsa-miR-6765-5p, hsa-miR-6766-5p, hsa-miR-6767-3p, hsa-miR-6768-5p, hsa-miR-6769a-3p, hsa-miR-6769a-5p, hsa-miR-6769b-5p, hsa-miR-6770-5p, hsa-miR-6771-3p, hsa-miR-6774-5p, hsa-miR-6775-5p, hsa-miR-6777-3p, hsa-miR-6778-5p, hsa-miR-6779-5p, hsa-miR-6780a-5p,
hsa-miR-6783-3p, hsa-miR-6785-5p, hsa-miR-6787-5p, hsa-miR-6788-5p, hsa-miR-6791-3p, hsa-miR-6794-3p, hsa-miR-6797-5p, hsa-miR-6798-5p, hsa-miR-6799-5p, hsa-miR-6801-3p, hsa-miR-6802-3p, hsa-miR-6803-5p, hsa-miR-6804-5p, hsa-miR-6808-5p, hsa-miR-6810-3p, hsa-miR-6810-5p, hsa-miR-6811-3p, hsa-miR-6813-5p, hsa-miR-6817-3p, hsa-miR-6820-5p, hsa-miR-6824-3p, hsa-miR-6826-3p, hsa-miR-6829-3p, hsa-miR-6830-3p, hsa-miR-6831-5p,
hsa-miR-6835-5p, hsa-miR-6837-5p, hsa-miR-6838-5p, hsa-miR-6840-3p, hsa-miR-6842-3p, hsa-miR-6842-5p, hsa-miR-6847-3p, hsa-miR-6851-5p, hsa-miR-6852-5p, hsa-miR-6856-5p, hsa-miR-6859-5p, hsa-miR-6860, hsa-miR-6861-3p, hsa-miR-6866-3p, hsa-miR-6867-5p, hsa-miR-6870-5p, hsa-miR-6873-3p, hsa-miR-6873-5p, hsa-miR-6878-5p, hsa-miR-6879-5p, hsa-miR-6880-5p, hsa-miR-6883-5p, hsa-miR-6884-3p, hsa-miR-6884-5p, hsa-miR-6893-5p,
hsa-miR-7-1-3p, hsa-miR-7-5p, hsa-miR-708-5p, hsa-miR-7106-5p, hsa-miR-7108-3p, hsa-miR-7109-5p, hsa-miR-7110-3p, hsa-miR-7110-5p, hsa-miR-7111-5p, hsa-miR-7151-3p, hsa-miR-7151-5p, hsa-miR-7156-5p, hsa-miR-7157-5p, hsa-miR-7159-5p, hsa-miR-7160-5p, hsa-miR-7161-3p, hsa-miR-7161-5p, hsa-miR-744-5p, hsa-miR-7515, hsa-miR-7843-5p, hsa-miR-7847-3p, hsa-miR-7855-5p, hsa-miR-7856-5p, hsa-miR-7977, hsa-miR-7978,
hsa-miR-8060, hsa-miR-8068, hsa-miR-8071, hsa-miR-8085, hsa-miR-8089, hsa-miR-8485, hsa-miR-877-3p, hsa-miR-885-3p, hsa-miR-885-5p, hsa-miR-887-5p, hsa-miR-892c-3p, hsa-miR-9-5p, hsa-miR-924, hsa-miR-92a-2-5p, hsa-miR-92a-3p, hsa-miR-93-5p, hsa-miR-939-3p, hsa-miR-940, hsa-miR-9500, hsa-miR-96-5p, hsa-miR-98-5p, hsa-miR-99a-5p, hsa-miR-99b-5p

microRNA set: insulin-like growth factor receptor signaling pathway (GO:0048009)
